Curated Gene Ontology annotations of one organism
Evidence codes: ISS sequence or structural similarity

mitochondrial inner membrane (cellular component, GO:0005743)
- MT-CYB (Cytochrome b): located in, ISS

Organism: Eumops perotis
